Disease: Urticaria
Species: Homo sapiens
Database: Comparative Toxicogenomics Database
Identifier: MESH:D014581

Marker or mechanism genes (16):
- TGFB1 (transforming growth factor beta 1): PMID 19138248
- ALOX5 (arachidonate 5-lipoxygenase): PMID 16502481
- TNF (tumor necrosis factor): PMID 12121561, 19250144, 20485159
- IL1B (interleukin 1 beta): PMID 12121561
- ALB (albumin): PMID 8458210
- ICAM1 (intercellular adhesion molecule 1): PMID 12121561
- FCER1A (Fc epsilon receptor Ia): PMID 16502481, 20485159
- HNMT (histamine N-methyltransferase): PMID 20485159
- HLA-DQB1 (major histocompatibility complex, class II, DQ beta 1): PMID 16502481
- GSTM1 (glutathione S-transferase mu 1): PMID 16433794
- HLA-DPB1 (major histocompatibility complex, class II, DP beta 1): PMID 16502481
- SELE (selectin E): PMID 12121561
- IL18 (interleukin 18): PMID 18204966
- HLA-DRB1 (major histocompatibility complex, class II, DR beta 1): PMID 20485159
- VCAM1 (vascular cell adhesion molecule 1): PMID 12121561
- MPO (myeloperoxidase): PMID 18204966
